Organism: Homo sapiens
Source: Enrichr library Rare Diseases AutoRIF ARCHS4 Predictions
Set type: genes associated with a disease
Resource: https://amp.pharm.mssm.edu/geneshot/

Genes (200):
ABCC1, ABCD1, ABL1, ACIN1, ACTN1, ACTN4, AKT1, AKT1S1, AMPD3, ANAPC2, ANKRD52, ANO6, ANXA11, APH1A, ARHGAP31, ARHGEF11, ARHGEF2, ATP13A3, ATXN2L, ATXN7L3, B4GALT5, BCL3, BCL9L, BLTP2, CALR,
CANT1, CAPN1, CAPNS1, CARM1, CCAR2, CCDC71, CDC42BPB, CEBPB, CENPB, CERS2, CHMP4B, CHPF2, CLCN7, CLPTM1, CMTR1, CNOT12, CTSZ, CYFIP1, DLST, DNM2, EHD1, EIF4G1, ELF4, ERF, FAM120A,
FBRS, FLII, FLNA, FOSL2, FURIN, GAA, GAK, GANAB, GATAD2A, GCN1, GNB2, GNS, GPR107, GRAMD1A, GRINA, GRN, HDLBP, HELZ2, HIRA, HNRNPL, HNRNPUL1, HTT, ICAM1, IER3, IGF2R,
IL13RA1, INF2, INPPL1, INTS1, ISY1-RAB43, KDM5C, KHNYN, KLF16, LAMP1, LASP1, LMNA, LRP10, LRRC59, MAFG, MAN2B1, MAPKAP1, MAPKAPK2, METRNL, MGAT1, MGAT4B, MINK1, MLEC, MMP14, MOGS, MVP,
MYH9, MYO1C, MYO1E, MYO9B, MYOF, NACC1, NAGLU, NCOR2, NDST1, NECTIN2, NFE2L1, NFKB1, NFKB2, NIBAN2, NOP9, NOTCH2, NUCB1, OGFR, P4HB, PACSIN2, PCNX3, PFKFB3, PHRF1, PI4K2B, PIEZO1,
PIM3, PKM, PLAUR, PLCB3, PLEKHM2, PLXNB2, PNPLA6, PPARD, PPP6R1, PRRC2A, PTBP1, PTPN1, RAB35, RAB5C, RAD23B, RAPGEF1, RELB, REXO1, RIPK1, RNF19B, RRBP1, SBF1, SBNO2, SCAF1, SDF4,
SEC16A, SEC61A1, SENP3, SEPTIN9, SLC39A7, SLC4A2, SMG5, SNX33, SNX9, SPHK1, SPSB1, SQOR, SQSTM1, SRC, STK24, SUPT6H, SURF4, SZRD1, TAOK2, TATDN2, TBC1D2B, TBC1D9B, TFE3, TGOLN2, TICAM1,
TJP2, TLN1, TMBIM1, TMEM127, TMEM63B, TNIP1, TNS3, TPM4, TRAPPC10, TRIM25, TRIP10, TRIP12, TRRAP, U2AF2, UBE2Z, UBR4, UPF1, USP12, WDR1, WDR81, YKT6, ZC3H12A, ZC3H7B, ZDHHC5, ZNF865

Gene list: Nonmedullary thyroid carcinoma with or without cell oxyphilia
